Organism: Homo sapiens
Source: Harmonizome dataset GO Biological Process Annotations
Set type: biological process
Association: gene-biological process associations from curated gene annotations
Measurement: association by literature curation

Genes (102):
- SNX6 (sorting nexin 6)
- NEDD4L (NEDD4 like E3 ubiquitin protein ligase)
- GLG1 (golgi glycoprotein 1)
- SMAD7 (SMAD family member 7)
- FBN2 (fibrillin 2)
- BAMBI (BMP and activin membrane bound inhibitor)
- CAV3 (caveolin 3)
- ZNF703 (zinc finger protein 703)
- UBB (ubiquitin B)
- PPP1CC (protein phosphatase 1 catalytic subunit gamma)
- SKOR1 (SKI family transcriptional corepressor 1)
- PPP1R15A (protein phosphatase 1 regulatory subunit 15A)
- TGFBR2 (transforming growth factor beta receptor 2)
- SNW1 (SNW domain containing 1)
- LRG1 (leucine rich alpha-2-glycoprotein 1)
- FBN1 (fibrillin 1)
- UCHL5 (ubiquitin C-terminal hydrolase L5)
- HTRA4 (HtrA serine peptidase 4)
- USP15 (ubiquitin specific peptidase 15)
- ING2 (inhibitor of growth family member 2)
- DAND5 (DAN domain BMP antagonist family member 5)
- ITGA3 (integrin subunit alpha 3)
- XPO1 (exportin 1)
- ONECUT1 (one cut homeobox 1)
- PDPK1 (3-phosphoinositide dependent protein kinase 1)
- AXIN1 (axin 1)
- UBC (ubiquitin C)
- IL17F (interleukin 17F)
- LDLRAD4 (low density lipoprotein receptor class A domain containing 4)
- HIPK2 (homeodomain interacting protein kinase 2)
- MEN1 (menin 1)
- CITED1 (Cbp/p300 interacting transactivator with ED-rich tail 1)
- CHST11 (carbohydrate sulfotransferase 11)
- PPM1A (protein phosphatase, Mg2+/Mn2+ dependent 1A)
- HTRA3 (HtrA serine peptidase 3)
- PPP1CB (protein phosphatase 1 catalytic subunit beta)
- ADAMTSL2 (ADAMTS like 2)
- SMAD6 (SMAD family member 6)
- SIRT1 (sirtuin 1)
- PEG10 (paternally expressed 10)
- PPP1CA (protein phosphatase 1 catalytic subunit alpha)
- SKI (SKI proto-oncogene)
- SMURF2 (SMAD specific E3 ubiquitin protein ligase 2)
- BCL9L (BCL9 like)
- ZFYVE9 (zinc finger FYVE-type containing 9)
- NREP (neuronal regeneration related protein)
- MTMR4 (myotubularin related protein 4)
- PMEPA1 (prostate transmembrane protein, androgen induced 1)
- SOX11 (SRY-box transcription factor 11)
- CIDEA (cell death inducing DFFA like effector a)
- CRIPTO (cripto, EGF-CFC family member)
- NPNT (nephronectin)
- THBS1 (thrombospondin 1)
- MYOCD (myocardin)
- SMAD2 (SMAD family member 2)
- LTBP1 (latent transforming growth factor beta binding protein 1)
- TGFBR3 (transforming growth factor beta receptor 3)
- DAB2 (DAB adaptor protein 2)
- CDKN2B (cyclin dependent kinase inhibitor 2B)
- CDKN1C (cyclin dependent kinase inhibitor 1C)
- SKIL (SKI like proto-oncogene)
- SNX25 (sorting nexin 25)
- VASN (vasorin)
- CAV2 (caveolin 2)
- LEMD3 (LEM domain containing 3)
- NKX2-1 (NK2 homeobox 1)
- PRDM16 (PR/SET domain 16)
- TGFB1 (transforming growth factor beta 1)
- WNT1 (Wnt family member 1)
- CD109 (CD109 molecule)
- ASPN (asporin)
- ZEB1 (zinc finger E-box binding homeobox 1)
- FAM89B (family with sequence similarity 89 member B)
- STRAP (serine/threonine kinase receptor associated protein)
- ADAM17 (ADAM metallopeptidase domain 17)
- EID2 (EP300 interacting inhibitor of differentiation 2)
- PIN1 (peptidylprolyl cis/trans isomerase, NIMA-interacting 1)
- ONECUT2 (one cut homeobox 2)
- ITGA8 (integrin subunit alpha 8)
- HTRA1 (HtrA serine peptidase 1)
- SMURF1 (SMAD specific E3 ubiquitin protein ligase 1)
- PBLD (phenazine biosynthesis like protein domain containing)
- TRIM33 (tripartite motif containing 33)
- RNF111 (ring finger protein 111)
- SKOR2 (SKI family transcriptional corepressor 2)
- TGFBR1 (transforming growth factor beta receptor 1)
- SMAD4 (SMAD family member 4)
- STK11 (serine/threonine kinase 11)
- UBA52 (ubiquitin A-52 residue ribosomal protein fusion product 1)
- SMAD3 (SMAD family member 3)
- ENG (endoglin)
- BCL9 (BCL9 transcription coactivator)
- TGFB1I1 (transforming growth factor beta 1 induced transcript 1)
- HSPA5 (heat shock protein family A (Hsp70) member 5)
- STUB1 (STIP1 homology and U-box containing protein 1)
- TP53 (tumor protein p53)
- CITED2 (Cbp/p300 interacting transactivator with ED-rich tail 2)
- GIPC1 (GIPC PDZ domain containing family member 1)
- FLCN (folliculin)
- TGFB3 (transforming growth factor beta 3)
- LTBP4 (latent transforming growth factor beta binding protein 4)
- RPS27A (ribosomal protein S27a)

Gene list: regulation of transforming growth factor beta receptor signaling pathway
Any process that modulates the frequency, rate or extent of activity of any TGF-beta receptor signaling pathway. (Gene Ontology, GO_0017015)
Link: http://amigo.geneontology.org/amigo/term/GO:0017015
